Organism: Arabidopsis thaliana
Source: Gene Ontology annotations
Aspect: biological process
Evidence codes: IBA biological aspect of ancestor; IMP mutant phenotype

Genes annotated directly (2):
- AT2G46560 (transducin family protein / WD-40 repeat family protein): involved in, IBA
- ARA6 (Ras-related small GTP-binding family protein): acts upstream of or within, IMP PMID:11532937

GO term: early endosome to late endosome transport
The directed movement of substances, in membrane-bounded vesicles, from the early sorting endosomes to the late sorting endosomes.
Identifier: GO:0045022
Parent terms: is a vesicle-mediated transport between endosomal compartments
